Organism: Homo sapiens
Source: Harmonizome dataset GeneRIF Biological Term Annotations
Set type: biological term
Association: gene-biological term associations from literature-supported statements describing functions of genes
Measurement: association by literature curation

Genes (106):
ADCYAP1, ADCYAP1R1, ADM, ADRB2, ALB, ASPH, ATR, BDNF, BMP4, CACNA2D2, CALB1, CALB2, COL1A1, COMT, CYB5A, CYP11B2, CYP17A1, CYP21A2, CYP27B1, CYP2A6, CYP2C19, CYP2D6, CYP7A1, DBH, DDC,
DHPS, DOHH, EGLN1, EGLN2, EGLN3, EIF5A, EIF5A2, EPAS1, ESR1, ESR2, FEV, FKBP10, FOXO3, GAL, GCHFR, GDNF, GFI1, HAND1, HIF1A, HIF1AN, HSP90AA1, HSPB1, HTR1A, HTR1D, IDO1,
IKBKB, KDM8, MAPK1, MAPK3, MTHFR, NES, NFKB1, NFKBIA, NOS3, NR1H2, NR1H3, NR4A2, P4HTM, PAH, PARK7, PDK1, PKM, PLOD1, PLOD2, PLOD3, POMC, POU5F1, PTGES, PTS, PVALB,
RELA, RNLS, RXRA, SCT, SDHD, SFPQ, SIRT1, SLC6A4, SNCA, SPRY2, STAT1, TCP1, TET2, TH, TIA1, TIAL1, TMLHE, TNF, TOR2A, TP73, TPH1, TPH2, TYR, VASH1, VDR,
VEGFD, VHL, WFS1, YWHAG, YWHAQ, ZBTB33

Set: hydroxylase
